# adenine nucleotide transmembrane transporter activity

Organism: Xenopus laevis
Source: Gene Ontology annotations
Aspect: molecular function
Evidence codes: ISS sequence or structural similarity

Enables the transfer of adenine nucleotides (AMP, ADP, and ATP) from one side of a membrane to the other.

Genes annotated directly (2):
- slc25a24.L (solute carrier family 25 member 24 L homeolog): enables, ISS
- slc25a24.S (solute carrier family 25 member 24 S homeolog): enables, ISS

Further genes annotated to more specific terms (6):
- slc25a4.S (solute carrier family 25 member 4 S homeolog)
- slc25a5.L (solute carrier family 25 member 5 L homeolog)
- slc25a5.S (solute carrier family 25 member 5 S homeolog)
- slc25a47.L (solute carrier family 25 member 47 L homeolog)
- slc25a4.L (solute carrier family 25 member 4 L homeolog)
- slc25a42.S (solute carrier family 25 member 42 S homeolog)

Identifier: GO:0000295
Parent terms: is a purine nucleotide transmembrane transporter activity
Child terms with annotated genes: ATP transmembrane transporter activity (8); ADP transmembrane transporter activity (8); AMP transmembrane transporter activity (1)
